# vaginosis

Organism: Homo sapiens
Source: Harmonizome dataset GeneRIF Biological Term Annotations
Set type: biological term
Association: gene-biological term associations from literature-supported statements describing functions of genes
Measurement: association by literature curation

Genes (17):
- CXCL8 (C-X-C motif chemokine ligand 8)
- DEFA1 (defensin alpha 1)
- DEFA3 (defensin alpha 3)
- DEFA5 (defensin alpha 5)
- DEFB4A (defensin beta 4A)
- FLT1 (fms related receptor tyrosine kinase 1)
- IL1B (interleukin 1 beta)
- IL1RN (interleukin 1 receptor antagonist)
- IL4 (interleukin 4)
- IL6 (interleukin 6)
- MBL2 (mannose binding lectin 2)
- MMP8 (matrix metallopeptidase 8)
- PI3 (peptidase inhibitor 3)
- PRKCA (protein kinase C alpha)
- TLR2 (toll like receptor 2)
- TLR4 (toll like receptor 4)
- TLR9 (toll like receptor 9)
